# mitochondrial DNA depletion syndrome 17

Organism: Rattus norvegicus
Source: Alliance of Genome Resources disease annotations
Evidence codes: IEA electronic annotation

A mitochondrial DNA depletion syndrome characterized by childhood onset of encephalopathy, stroke-like episodes, lactic acidosis, hypocitrullinemia, and multiple mitochondrial oxidative phosphorylation deficiencies that has material basis in homozygous mutation in the MRM2 gene on chromosome 7p22.3. Phenotype is similar to MELAS syndrome.

Associated genes (1):
- Mrm2 (mitochondrial rRNA methyltransferase 2): implicated via orthology, IEA based on MRM2 (Hsa), Mrm2 (Dme)

Identifier: DOID:0070448
Synonyms: MRM2-related condition; MTDPS17
Parent terms: is a autosomal recessive disease; is a mitochondrial DNA depletion syndrome
